GO term: protein transport to vacuole involved in ubiquitin-dependent protein catabolic process via the multivesicular body sorting pathway
Species: Schizosaccharomyces pombe
Database: Gene Ontology annotations
Description: The process of directing proteins towards the vacuole that contributes to protein catabolism via the multivesicular body (MVB) pathway.
Identifier: GO:0043328
Synonyms: protein targeting to vacuole during ubiquitin-dependent protein breakdown via the MVB pathway; protein targeting to vacuole during ubiquitin-dependent protein degradation via the MVB pathway; protein vacuolar targeting during ubiquitin-dependent protein catabolic process via the MVB pathway; protein vacuolar targeting during ubiquitin-dependent protein catabolism via the MVB pathway; protein-vacuolar targeting during ubiquitin-dependent protein breakdown via the MVB pathway; protein-vacuolar targeting during ubiquitin-dependent protein degradation via the MVB pathway
Parent terms: is a intracellular protein transport; is a late endosome to vacuole transport via multivesicular body sorting pathway; is a protein localization to vacuole; is a establishment of protein localization to vacuole; part of ubiquitin-dependent protein catabolic process via the multivesicular body sorting pathway
Aspect: biological process
Evidence codes: IBA biological aspect of ancestor; IMP mutant phenotype; ISO sequence orthology

Genes annotated directly (17):
- vps4 (AAA family ATPase Vps4): involved in, IMP PMID:17660439
- vps28 (ESCRT-I subunit protein VPS28): involved in, IMP PMID:17660439; IBA
- dot2 (ESCRT-II subunit protein Dot2): involved in, IMP PMID:17660439; IBA
- sst4 (ESCRT 0 complex subunit sst4): involved in, IMP PMID:17660439; IBA
- sst2 (AMSH-like ubiquitin-specific protease): involved in, IMP PMID:17660439
- vps25 (ESCRT-II subunit protein VPS25): involved in, IMP PMID:17660439; IBA
- did4 (ESCRT-III subunit protein DID4): involved in, IMP PMID:17660439
- bro1 (vacuolar protein-sorting protein): involved in, IBA
- vps24 (ESCRT-III subunit protein VPS24): involved in, IMP PMID:17660439
- vps32 (ESCRT-III subunit protein Vps32): involved in, IMP PMID:17660439
- hse1 (ESCRT-0 subunit protein HSE1): involved in, IMP PMID:17660439; IBA
- vps20 (ESCRT-III subunit protein VPS20): involved in, IMP PMID:17660439
- vps36 (ESCRT-II subunit protein VPS36): involved in, IMP PMID:17660439; IBA
- ist1 (MVB sorting pathway protein): involved in, ISO
- ear1 (SPRY domain membrane protein, specificity factor required for ubiquitination Ear1): involved in, IBA
- tre1 (Transferrin receptor-like protease Tre1): involved in, ISO
- sst6 (ESCRT I complex subunit Vps23): involved in, IMP PMID:17660439
